TSSK4 (Homo sapiens): relations recorded in curated interaction databases

TSSK4 interacts with ACACB (BioGRID) [PMID 33961781]; BRWD3 (BioGRID) [PMID 31753913]; CREB1 (IntAct/BioGRID/HPRD) [PMID 15964553, 21988832]; H2AC11 (BioGRID) [PMID 33961781]; H2AC13 (BioGRID) [PMID 33961781]; H2AC15 (BioGRID) [PMID 33961781]; H2AC16 (BioGRID) [PMID 33961781]; H2AC17 (BioGRID) [PMID 33961781]; H2AX (BioGRID) [PMID 33961781]; H3-7 (BioGRID) [PMID 33961781]; SMURF2 (BIND/HPRD) [PMID 15761153]; TAF1 (BioGRID) [PMID 31753913]; TGFBR1 (BIND/HPRD) [PMID 15761153]; WDR3 (BioGRID) [PMID 33961781].